GO term: arsenite transmembrane transporter activity
Species: Arabidopsis thaliana
Database: Gene Ontology annotations
Description: Enables the transfer of arsenite from one side of a membrane to the other.
Identifier: GO:0015105
Parent terms: is a transmembrane transporter activity
Aspect: molecular function
Evidence codes: IBA biological aspect of ancestor; IDA direct assay

Genes annotated directly (3):
- NLM1 (NOD26-like major intrinsic protein 1): enables, IDA PMID:19029297; IBA
- NIP5;1 (NOD26-like intrinsic protein 5;1): enables, IDA PMID:19029297
- NIP1;2 (NOD26-like intrinsic protein 1;2): enables, IDA PMID:19029297; IBA
